# protein dephosphorylation

Organism: Escherichia coli K-12
Source: Gene Ontology annotations
Aspect: biological process
Evidence codes: IDA direct assay; IMP mutant phenotype

The process of removing one or more phosphoric residues from a protein.

Genes annotated directly (5):
- cheZ (chemotaxis protein CheZ): acts upstream of or within, IDA PMID:2832069; IDA PMID:3313398; IMP PMID:8892829
- glnL (protein histidine kinase NtrB): involved in, IDA PMID:2874557
- kdpD (sensor histidine kinase KdpD): involved in, IDA PMID:27320909; IDA PMID:9099740
- narX (sensor histidine kinase NarX): acts upstream of or within, IDA PMID:8473280
- torS (sensor histidine kinase TorS): acts upstream of or within, IDA PMID:11274133

Further genes annotated to more specific terms (3):
- aceK (isocitrate dehydrogenase kinase/phosphatase)
- etp (phosphotyrosine-protein phosphatase Etp)
- sixA (phosphohistidine phosphatase SixA)

Identifier: GO:0006470
Synonyms: protein amino acid dephosphorylation
Parent terms: is a dephosphorylation; is a protein modification process
Child terms with annotated genes: peptidyl-tyrosine dephosphorylation (1); peptidyl-histidine dephosphorylation (1); peptidyl-serine dephosphorylation (1)
